mitochondrial complex II deficiency, nuclear type 1
Homo sapiens, GenCC gene-disease validity submissions

Identifier: MONDO:0100294

Genes (3):
- SDHD (succinate dehydrogenase complex subunit D): strong (autosomal recessive, Labcorp Genetics (formerly Invitae)) PMID:19584903 PMID:21348866
- SDHAF1 (succinate dehydrogenase complex assembly factor 1): strong (autosomal recessive, Labcorp Genetics (formerly Invitae)) PMID:19465911 PMID:22995659
- SDHA (succinate dehydrogenase complex flavoprotein subunit A): strong (autosomal recessive, Ambry Genetics); strong (autosomal recessive, Labcorp Genetics (formerly Invitae)) PMID:7550341 PMID:10746566; strong (autosomal recessive, PanelApp Australia) PMID:7550341 PMID:10976639; definitive (autosomal recessive, G2P)
